Organism: Homo sapiens
Source: GenCC gene-disease validity submissions

Genes (1):
- CRB1 (crumbs cell polarity complex component 1): strong (autosomal recessive, Labcorp Genetics (formerly Invitae)) PMID:20956273 PMID:23379534; strong (autosomal recessive, Laboratory for Molecular Medicine); definitive (autosomal recessive, G2P) PMID:10508521 PMID:11231775; definitive (autosomal recessive, Natera)

Disease: Leber congenital amaurosis 8
Identifier: MONDO:0013453
